# Capillary hemangioma

Organism: Homo sapiens
Source: Human Phenotype Ontology gene annotations

The presence of a capillary hemangioma, which are hemangiomas with small endothelial spaces.

Genes with this phenotype in their diseases (26):
- CREBBP (CREB binding lysine acetyltransferase): Rubinstein-Taybi syndrome due to CREBBP mutations (OMIM:180849, 1/1)
- RASA1 (RAS p21 protein activator 1): capillary malformation-arteriovenous malformation 1 (OMIM:608354)
- SEC23A (SEC23 homolog A, COPII component): Craniolenticulosutural dysplasia (ORPHA:50814, frequent); craniolenticulosutural dysplasia (OMIM:607812)
- ATP6V1B2 (ATPase H+ transporting V1 subunit B2): DOORS syndrome (ORPHA:79500, occasional)
- MED16 (mediator complex subunit 16): Guillouet-Gordon syndrome (OMIM:621220, 1/1)
- DIS3L2 (DIS3 like 3'-5' exoribonuclease 2): Perlman syndrome (ORPHA:2849, occasional)
- HS2ST1 (heparan sulfate 2-O-sulfotransferase 1): neurofacioskeletal syndrome with or without renal agenesis (OMIM:619194, 1/4)
- GNA11 (G protein subunit alpha 11): Cutis marmorata telangiectatica congenita (ORPHA:1556, occasional)
- PUF60 (poly(U) binding splicing factor 60): 8q24.3 microdeletion syndrome (ORPHA:508488, occasional)
- ARL6IP6 (ARF like GTPase 6 interacting protein 6): Cutis marmorata telangiectatica congenita (ORPHA:1556, occasional)
- PTEN (phosphatase and tensin homolog): Bannayan-Riley-Ruvalcaba syndrome (ORPHA:109, very frequent)
- PIK3CA (phosphatidylinositol-4,5-bisphosphate 3-kinase catalytic subunit alpha): CLAPO syndrome (ORPHA:168984, obligate)
- AKT1 (AKT serine/threonine kinase 1): Proteus syndrome (ORPHA:744, very frequent)
- WNT5A (Wnt family member 5A): Autosomal dominant Robinow syndrome (ORPHA:3107, occasional)
- KRAS (KRas proto-oncogene, GTPase): Encephalocraniocutaneous lipomatosis (ORPHA:2396, frequent)
- FZD2 (frizzled class receptor 2): Autosomal dominant Robinow syndrome (ORPHA:3107, occasional)
- FLT4 (fms related receptor tyrosine kinase 4): capillary infantile hemangioma (OMIM:602089, 2/2)
- ANTXR1 (ANTXR cell adhesion molecule 1): capillary infantile hemangioma (OMIM:602089, 2/2)
- GNAQ (G protein subunit alpha q): Sturge-Weber syndrome (ORPHA:3205, very frequent)
- DVL3 (dishevelled segment polarity protein 3): Autosomal dominant Robinow syndrome (ORPHA:3107, occasional)
- KDR (kinase insert domain receptor): capillary infantile hemangioma (OMIM:602089, 2/2)
- EP300 (EP300 lysine acetyltransferase): Rubinstein-Taybi syndrome due to CREBBP mutations (OMIM:180849, 1/1)
- DVL1 (dishevelled segment polarity protein 1): Autosomal dominant Robinow syndrome (ORPHA:3107, occasional)
- EXTL3 (exostosin like glycosyltransferase 3): Skeletal dysplasia-T-cell immunodeficiency-developmental delay syndrome (ORPHA:508533, occasional)
- FGFR1 (fibroblast growth factor receptor 1): Encephalocraniocutaneous lipomatosis (ORPHA:2396, frequent)
- TBC1D24 (TBC1 domain family member 24): DOORS syndrome (ORPHA:79500, occasional)

Further genes annotated to more specific terms (13):
CAPNS1, CCND1, CD96, DHCR7, EIF2AK4, ESCO2, GLI3, MGAT2, POR, RBM8A, RECQL4, TRPM3, VHL

Identifier: HP:0005306
Synonyms: Capillary hemangiomata; Strawberry birthmark
Parent terms: is a Hemangioma
Child terms with annotated genes: Facial capillary hemangioma (10); Pulmonary capillary hemangiomatosis (4)
